# GO0015075 ion transmembrane transporter activity

Organism: Mus musculus
Source: miEAA, miRWalk GO mature

microRNAs (4):
mmu-let-7b-5p, mmu-miR-124-3p, mmu-miR-181a-5p, mmu-miR-425-5p
